GO term: limb epidermis development
Species: Homo sapiens
Database: Gene Ontology annotations
Description: The process whose specific outcome is the progression of the epidermis of the limb over time, from its formation to the mature structure. The limb epidermis is the outer epithelial layer of the limb, it is a complex stratified squamous epithelium.
Identifier: GO:0060887
Parent terms: is a skin epidermis development; part of limb development
Aspect: biological process
Evidence codes: IEA electronic annotation; ISS sequence or structural similarity

Genes annotated directly (1):
- KDF1 (keratinocyte differentiation factor 1): involved in, ISS; IEA
